Paramecium primaurelia: curated Gene Ontology annotations
Source: UniProt-GOA
Evidence codes: ISS sequence or structural similarity

cytochrome-c oxidase activity (molecular function, GO:0004129)
- COII (Cytochrome c oxidase subunit 2): enables, ISS

phosphoglycerate kinase activity (molecular function, GO:0004618)
- PGK (Phosphoglycerate kinase): enables, ISS

mitochondrial inner membrane (cellular component, GO:0005743)
- COII: located in, ISS
